ZHX1 (zinc fingers and homeoboxes 1)
Homo sapiens, ChEA3 tissue library, brain

Content: genes co-expressed with the factor in samples of this tissue

Co-expressed genes (299):
GRIA2, LRRK2, MAN1A2, ARAP2, VPS13C, CTD-2207L17.1, ARHGAP5, ANK2, TMOD2, NRXN1, SMARCA2, AKAP11, MAP3K5, PJA2, DST, MUSK, SCN2A, GUCY1A2, FUT9, KIF3A, ATP2B1, MAP2, GABRG1, AKT3, TNFAIP6,
MYO5A, MYCBP2, RIMS1, PSD3, SPTBN1, LMBRD2, LRP1B, ADGRB3, DLG2, ARHGEF12, CSRNP3, CAMSAP2, PCDH9, SGIP1, REPS2, ARHGAP20, TTLL7, GABRA2, NALCN, STXBP5, ATP8A1, FRMPD4, NEGR1, LRRTM2, ADD3,
GPRASP1, CNTN1, FBXW7, RB1CC1, FRRS1L, SPARCL1, GABRA4, DGKI, CADM2, SORL1, RANBP3L, KIF5C, OXR1, HERC1, ERBB4, GRIA3, ST8SIA3, PLCB1, EPS15, SLC8A1, TRIM2, SLC4A10, ZNF483, MBNL2, GABRB2,
DOCK4, CLASP2, ANK3, PPP1R9A, PURA, APC, RPL5P19, DOK6, LRRC7, GCC2, RYR2, KCNMA1, KRT222, RPS2P41, PDE4DIP, ANKRD12, RP11-702F3.2, CDKL5, TNIK, ATXN1, CHL1, RTN4, KCTD16, PLPPR4, CACNB4,
PIK3R1, UQCRB, NRSN1, CLIP4, SYNE1, GRM5, CREG2, NECAB1, TACC1, ARFGEF3, SLC1A2, SERINC1, ATP13A4, LONRF2, NBEA, SECISBP2L, UBR3, LPGAT1, SH3GL3, STXBP5L, TNR, USP34, RGS7BP, PRKACB, KCNQ5,
RAPGEF2, GPM6A, CNKSR2, SLC7A14, SAMD12, PAK3, HOMER1, ERICH3, B3GALT2, UNC13C, PPFIA2, PEG3, PEX5L, HIVEP2, LMO3, UHMK1, PREPL, ITPR2, LSAMP, VPS13D, GABRB1, BTBD8, DMXL2, SYT16, PTPN11,
GRIN2A, PRKCB, AQP4, CALM1, RABGAP1L, WDR47, ATRNL1, WDFY3, MEF2C, NDST3, ZBTB38, DCLK1, CCDC88A, BLTP1, ARHGAP21, GRIN2B, DNAJB14, NRCAM, DGKB, LDB2, CACNA1E, RP3-405J10.5, DNM3, RALGAPA1, CCDC7,
SHC3, SORBS1, MYO9A, FAM169A, GDA, JCAD, EML2, GLS, OGFRL1, NR3C2, RORB, CCDC91, PDP1, ADAM22, TMEM132B, DPP8, NCKAP1, PPP3CA, RAPGEF4, SGTB, NR3C1, SRPK2, PMP2, SPAG9, PPM1K,
FRY, ERC2, CTNNA2, SLC24A2, SCN1A, EPHA6, ROCK2, RPS26P30, DIO2, RAB3C, OPA1, MRTFB, DOCK9, ITPR1, KCNN2, CPEB4, MAPK10, GAD2, RAPGEF5, RIMS2, NR1D2, CDK14, ZNF25, SCN8A, MCTP1,
NAP1L2, PCLO, AK5, AKAP6, SLC4A4, FTO, MAPK1, RUFY3, HOOK1, LNPEP, PTPRT, RASGRF2, ETNPPL, ABCD2, CPEB3, ANKRD36BP2, IPCEF1, CYLD, IGIP, TAOK1, BMPR2, RGS7, ARPP19, ANKS1B, KCNAB1,
NCOA7, ARHGEF9, SV2B, KALRN, ATP6V1A, SLC2A13, CACNA2D1, IL6ST, LPAR1, KPNA5, PPP2R2B, UNC80, RORA, MACF1, GABRA1, NFAT5, LYST, ZFYVE9, JAKMIP1, ACVR1C, MAP9, DDX6, GRIA4, NTRK3, AP000769.1,
ACSL6, SYT11, DNAJC6, EXOC6B, CLVS2, KIF5B, PLCL1, SPTAN1, CHIC1, HTR2A, OPTN, AC092933.3, BTBD1, PPM1A, ATP9A, HIPK3, HECW2, RIMBP3, CDK17, CPE, ZNF831, SEPTIN7, EFR3A, CREBRF
